# inflammation

Organism: Homo sapiens
Source: Harmonizome dataset GAD Gene-Disease Associations
Set type: disease
Association: gene-disease associations curated from genetic association studies
Measurement: genetic association by data aggregation from genome-wide association and other genetic association studies

Genes (55):
APBA3, APBB1IP, APOC1, CAMKK2, CBL, CCL5, CCR2, CCR5, CENPP, CLMN, COMMD10, CRP, CSMD1, CYP2C19, CYP4F8, DPP10, ECM2, EHBP1, F13A1, FKBP5, FPR1, FTO, GSTM1, GSTP1, HLA-DRB1,
HLA-DRB3, HLA-DRB4, HNF1A, IARS1, IFNG, IL10, IL1A, IL1B, IL1RN, IL2RA, IL6, LTA, MC4R, NOL8, OASL, OSMR, PLA2G7, PSAT1, PTPRG, SLC26A4, SRPRB, SYT6, TFR2, TGFB1, TJP3,
TM9SF3, TNF, TOMM40, VEGFA, WDPCP
